# double-strand break repair via alternative nonhomologous end joining

Organism: Pseudomonas aeruginosa PAO1
Source: Gene Ontology annotations
Aspect: biological process
Evidence codes: IBA biological aspect of ancestor

An instance of double-strand break repair via nonhomologous end joining that is independent of factors important for V(D)J recombination (as opposed to classical nonhomologous end joining). It often results in a deletion with microhomology (i.e. 5-25bp homology) at the repair junction. Among different subclasses of nonhomologous end joining (NHEJ), alternative NHEJ appears to play a significant role in the etiology of mutations that arise during cancer development and treatment.

Genes annotated directly (1):
- PA4634 (hypothetical protein): involved in, IBA

Identifier: GO:0097681
Synonyms: double-strand break repair via microhomology-mediated end joining
Parent terms: is a double-strand break repair via nonhomologous end joining
